gamma-aminobutyric acid transmembrane transporter activity
Macaca mulatta, Gene Ontology annotations

Enables the transfer of gamma-aminobutyric acid from one side of a membrane to the other. Gamma-aminobutyric acid is 4-aminobutyrate (GABA).

Identifier: GO:0015185
Synonyms: 4-aminobutanoate transporter activity; 4-aminobutyrate transporter activity; GABA transporter activity
Parent terms: is a amino acid transmembrane transporter activity; is a carboxylic acid transmembrane transporter activity
Child terms with annotated genes: gamma-aminobutyric acid:sodium:chloride symporter activity (6); gamma-aminobutyric acid:proton antiporter activity (1)
Aspect: molecular function
Evidence codes: IEA electronic annotation

Genes annotated directly (2):
- SLC6A1 (solute carrier family 6 member 1): enables, IEA
- SLC6A6 (solute carrier family 6 member 6): enables, IEA

Further genes annotated to more specific terms (5):
SLC32A1, SLC6A11, SLC6A12, SLC6A13, SLC6A8
